Relations of Homo sapiens ACTMAP in curated interaction databases, through Pathway Commons

ACTMAP interacts with A1CF (IntAct/BioGRID) [PMID 32296183]; ABI2 (IntAct/BioGRID) [PMID 32296183]; AGXT (IntAct/BioGRID) [PMID 32296183]; ANKS1A (BioGRID) [PMID 32296183]; ARID5A (IntAct/BioGRID) [PMID 32296183]; CALML3 (IntAct/BioGRID) [PMID 28514442]; CCNF (BioGRID) [PMID 36114006]; COL8A1 (IntAct/BioGRID) [PMID 32296183]; CYSRT1 (IntAct/BioGRID) [PMID 32296183]; DTX2 (IntAct/BioGRID) [PMID 32296183]; EHD1 (IntAct/BioGRID) [PMID 26186194, 28514442, 33961781]; EHD4 (IntAct/BioGRID) [PMID 26186194, 28514442]; ENKD1 (IntAct/BioGRID) [PMID 32296183]; FAM222B (IntAct/BioGRID) [PMID 32296183]; FANCL (IntAct/BioGRID) [PMID 32296183]; FBLIM1 (IntAct/BioGRID) [PMID 32296183]; FNDC3B (IntAct/BioGRID) [PMID 32296183]; FOXH1 (IntAct/BioGRID) [PMID 32296183]; FRS3 (IntAct/BioGRID) [PMID 32296183]; GLIS2 (IntAct/BioGRID) [PMID 32296183]; GLYCTK (IntAct/BioGRID) [PMID 32296183]; GPS2 (IntAct/BioGRID) [PMID 32296183]; HOXC8 (IntAct/BioGRID) [PMID 32296183]; HR (IntAct/BioGRID) [PMID 32296183]; HSF4 (IntAct/BioGRID) [PMID 32296183].
ACTMAP interacts with IGFN1 (IntAct/BioGRID) [PMID 32296183]; INCA1 (IntAct/BioGRID) [PMID 32296183]; KCTD9 (IntAct/BioGRID) [PMID 32296183]; KPRP (IntAct/BioGRID) [PMID 32296183]; KRTAP23-1 (IntAct/BioGRID) [PMID 32296183]; KRTAP26-1 (IntAct/BioGRID) [PMID 32296183]; LASP1 (IntAct/BioGRID) [PMID 32296183]; LMO3 (IntAct/BioGRID) [PMID 32296183]; MISP (IntAct/BioGRID) [PMID 32296183]; NEDD9 (IntAct/BioGRID) [PMID 32296183]; NOXA1 (IntAct/BioGRID) [PMID 32296183]; PATZ1 (IntAct/BioGRID) [PMID 32296183]; PITX1 (IntAct/BioGRID) [PMID 32296183]; PLAC8 (BioGRID) [PMID 32296183]; PLEKHA4 (BioGRID) [PMID 31091453]; PLSCR3 (IntAct/BioGRID) [PMID 32296183]; POGZ (IntAct/BioGRID) [PMID 32296183]; PRKAB2 (IntAct/BioGRID) [PMID 32296183]; PROP1 (IntAct/BioGRID) [PMID 32296183]; PRR35 (IntAct/BioGRID) [PMID 32296183]; QRICH1 (IntAct/BioGRID) [PMID 32296183]; RBPMS (IntAct/BioGRID) [PMID 32296183]; RBPMS2 (IntAct/BioGRID) [PMID 32296183]; ROR2 (IntAct/BioGRID) [PMID 32296183]; SAXO1 (IntAct/BioGRID) [PMID 32296183].
ACTMAP interacts with SMARCD1 (IntAct/BioGRID) [PMID 32296183]; SNRPC (IntAct/BioGRID) [PMID 32296183]; SPAG8 (IntAct/BioGRID) [PMID 32296183]; TBX6 (IntAct/BioGRID) [PMID 32296183]; TCAP (IntAct/BioGRID) [PMID 32296183]; TCF7L2 (IntAct/BioGRID) [PMID 32296183]; TEKT5 (IntAct/BioGRID) [PMID 32296183]; TFG (IntAct/BioGRID) [PMID 32296183]; TLE5 (IntAct/BioGRID) [PMID 32296183]; TLX3 (IntAct/BioGRID) [PMID 32296183]; TOLLIP (IntAct/BioGRID) [PMID 32296183]; TOP3B (BioGRID) [PMID 35748872]; TRAF4 (IntAct/BioGRID) [PMID 32296183]; TRIP13 (IntAct/BioGRID) [PMID 32296183]; TROAP (IntAct/BioGRID) [PMID 32296183]; VAC14 (IntAct/BioGRID) [PMID 32296183]; VENTX (IntAct/BioGRID) [PMID 32296183]; WDR25 (IntAct/BioGRID) [PMID 32296183]; WWOX (IntAct/BioGRID) [PMID 32296183]; XIAP (IntAct/BioGRID) [PMID 26186194, 28514442, 33961781]; YPEL3 (BioGRID) [PMID 32296183]; ZC2HC1C (IntAct/BioGRID) [PMID 32296183]; ZC3H10 (IntAct/BioGRID) [PMID 32296183]; ZMYND19 (IntAct/BioGRID) [PMID 32296183].